GO term: proton-transporting ATP synthase complex assembly
Species: Arabidopsis thaliana
Database: Gene Ontology annotations
Description: The aggregation, arrangement and bonding together of a proton-transporting ATP synthase (also known as F-type ATPase), a two-sector ATPase found in the inner membrane of mitochondria and chloroplasts, and in bacterial plasma membranes.
Identifier: GO:0043461
Synonyms: F-type ATPase complex assembly
Parent terms: is a proton-transporting two-sector ATPase complex assembly
Child terms with annotated genes: chloroplast proton-transporting ATP synthase complex assembly (3); mitochondrial proton-transporting ATP synthase complex assembly (4)
Aspect: biological process
Evidence codes: IEA electronic annotation; IMP mutant phenotype

Genes annotated directly (2):
- AT2G21385 (uncharacterized protein): acts upstream of or within, IMP PMID:27208269
- AT5G40660 (ATP12 protein-like protein): involved in, IEA

Further genes annotated to more specific terms (7):
- AT4G34090 (cyclin delta-3)
- AT3G29185 (glutamate NMDA receptor subunit epsilon-1, putative (DUF3598))
- AT2G35790 (uncharacterized protein)
- AT2G31040 (ATP synthase protein I-like protein)
- AT2G34050 (ATP synthase F1 complex assembly factor)
- AT3G03420 (Ku70-binding family protein)
- PHB3 (prohibitin 3)
